# abdominal segment skin

Organism: Mus musculus
Source: Alliance of Genome Resources curated wild-type expression
Aspect: anatomical structure

Genes expressed here (1):
- Zfp354c (zinc finger protein 354C): (TS24, immunohistochemistry) PMID:12070276

Further genes annotated to more specific terms (5):
- Cyp11a1 (cytochrome P450, family 11, subfamily a, polypeptide 1)
- Fdx1 (ferredoxin 1)
- Hsd3b (hydroxy-delta-5-steroid dehydrogenase, 3 beta- and steroid delta-isomerase cluster)
- Por (cytochrome p450 oxidoreductase)
- Tead3 (TEA domain family member 3)

Identifier: EMAPA:37063
Parent terms: part of abdominal segment of trunk; part of trunk skin
Child terms with annotated genes: abdomen skin (5)
